alcoholic gastritis
Saccharomyces cerevisiae S288C, Alliance of Genome Resources disease annotations

Identifier: DOID:8680
Synonyms: alcoholic gastritis, with hemorrhage; alcoholic gastritis, without mention of hemorrhage
Parent terms: is a gastritis
Evidence codes: IEA electronic annotation

Associated genes (1):
- GLR1 (glutathione-disulfide reductase GLR1): marker via orthology, IEA based on Gsr (Rno)
